QRICH1 (Homo sapiens): relations recorded in curated interaction databases

QRICH1 interacts with ACTL9 (BioGRID) [PMID 32296183]; ACTMAP (IntAct/BioGRID) [PMID 32296183]; APP (BioGRID) [PMID 15923395]; ARID5A (IntAct/BioGRID) [PMID 32296183]; ATF7IP (HPRD) [PMID 15231748]; ATXN1 (BioGRID/HPRD) [PMID 16713569]; B4GALT2 (BioGRID) [PMID 33961781]; BAG1 (BioGRID) [PMID 33961781]; BAG2 (BioGRID) [PMID 33961781]; BAG4 (IntAct/BioGRID) [PMID 28514442, 33961781]; BICRAL (IntAct/BioGRID) [PMID 32296183]; BRD4 (BioGRID) [PMID 32416067]; CAPZB (BioGRID) [PMID 35271311]; CEACAM6 (IntAct/BioGRID) [PMID 32296183]; CIB2 (BioGRID) [PMID 33961781]; CIMIP2B (IntAct/BioGRID) [PMID 32296183]; CRX (IntAct/BioGRID) [PMID 25416956, 32296183]; CRYAA (BioGRID) [PMID 24453475]; CYSRT1 (IntAct/BioGRID) [PMID 32296183]; DDX1 (BioGRID) [PMID 35831314]; DISC1 (IntAct) [PMID 31413325]; DNAAF6 (IntAct/BioGRID) [PMID 32296183]; DSCR9 (IntAct) [PMID 35914814]; EEF1AKMT3 (BioGRID) [PMID 33961781]; EGLN3 (BioGRID) [PMID 26972000].
QRICH1 interacts with ENO1 (BioGRID) [PMID 22658674]; ESR2 (BioGRID) [PMID 29509190]; FHL2 (IntAct/BioGRID) [PMID 32296183, 33961781]; FHL3 (IntAct/BioGRID) [PMID 25416956, 32296183, 33961781]; FHL5 (IntAct/BioGRID) [PMID 32296183]; FOXJ2 (IntAct/BioGRID) [PMID 25609649]; FSCN2 (IntAct/BioGRID) [PMID 28514442, 33961781]; GAN (IntAct/BioGRID) [PMID 28514442, 33961781]; GCHFR (BioGRID) [PMID 33961781]; GGH (BioGRID) [PMID 33961781]; GMCL1 (IntAct/BioGRID) [PMID 25416956, 27107012, 32296183]; GSTM3 (BioGRID) [PMID 33961781]; HADHA (IntAct/BioGRID) [PMID 30021884]; HIF1AN (IntAct/BioGRID) [PMID 26972000]; HIVEP1 (BioGRID) [PMID 32296183]; HSFY1 (IntAct/BioGRID) [PMID 25416956]; HSFY2 (IntAct/BioGRID) [PMID 25416956]; HSPA1A (BioGRID) [PMID 33961781]; HSPA1B (BioGRID) [PMID 33961781]; HSPA2 (BioGRID) [PMID 33961781]; HSPA7 (BioGRID) [PMID 33961781]; HSPA8 (IntAct/BioGRID) [PMID 28514442, 33961781]; HSPB8 (IntAct/BioGRID) [PMID 25416956, 32296183, 33961781]; HSPBP1 (IntAct/BioGRID) [PMID 28514442, 33961781]; IDH3A (BioGRID) [PMID 35831314].
QRICH1 interacts with IMMP1L (IntAct/BioGRID) [PMID 31617661]; IMMP2L (IntAct/BioGRID) [PMID 31617661]; INF2 (BioGRID) [PMID 33961781]; KHDC4 (IntAct/BioGRID) [PMID 32296183]; KLHDC7B (IntAct/BioGRID) [PMID 32296183]; LASP1 (IntAct/BioGRID) [PMID 32296183]; LBX1 (IntAct/BioGRID) [PMID 32296183]; LHX3 (IntAct/BioGRID) [PMID 32296183]; LHX4 (IntAct/BioGRID) [PMID 32296183]; LHX6 (IntAct/BioGRID) [PMID 26186194, 28514442, 33961781]; LMBR1L (BioGRID) [PMID 31073040]; LMO3 (IntAct/BioGRID) [PMID 32296183]; LMO4 (IntAct/BioGRID) [PMID 32296183]; LPXN (IntAct/BioGRID) [PMID 28514442, 33961781]; LRRK2 (IntAct) [PMID 31046837]; MDC1 (IntAct/BioGRID) [PMID 29656893]; MEOX1 (IntAct/BioGRID) [PMID 25416956]; MKI67 (IntAct/BioGRID) [PMID 26949251]; MOV10 (BioGRID) [PMID 22658674]; MYH7B (IntAct/BioGRID) [PMID 32296183]; NFIX (IntAct/BioGRID) [PMID 25416956, 32296183]; NFYA (IntAct/BioGRID) [PMID 32296183]; NLK (IntAct/BioGRID) [PMID 25416956]; NPAS1 (BioGRID) [PMID 33961781]; NTAQ1 (IntAct/BioGRID) [PMID 28514442, 33961781].
QRICH1 interacts with NTRK1 (BioGRID) [PMID 25921289]; NUDCD3 (BioGRID) [PMID 22863883]; NUP35 (BioGRID) [PMID 32344865]; NXF1 (BioGRID) [PMID 22658674]; OSGEP (BioGRID) [PMID 33961781]; PAICS (BioGRID) [PMID 22863883]; PARP1 (BioGRID) [PMID 35013556]; PAX6 (IntAct/BioGRID) [PMID 32296183]; PHF19 (BioGRID) [PMID 26186194]; PIERCE2 (IntAct/BioGRID) [PMID 32296183]; PIP (BioGRID) [PMID 33961781]; PLBD1 (BioGRID) [PMID 33961781]; PML (BioGRID) [PMID 34795231]; PMM1 (IntAct/BioGRID) [PMID 26186194, 28514442, 33961781]; POGZ (IntAct/BioGRID) [PMID 27107012, 32296183]; POU6F2 (IntAct/BioGRID) [PMID 32296183]; PRELID1 (BioGRID) [PMID 33961781]; PRKAR1B (IntAct/BioGRID) [PMID 32296183]; PRKCSH (BioGRID) [PMID 22863883]; PRKN (BioGRID) [PMID 35256949]; PRTN3 (BioGRID) [PMID 33961781]; PSG11 (BioGRID) [PMID 33961781]; PUF60 (IntAct/BioGRID) [PMID 25416956]; QKI (BioGRID) [PMID 33961781]; RABIF (BioGRID) [PMID 35831314].
QRICH1 interacts with RBM17 (IntAct/BioGRID) [PMID 25416956, 31515488]; RFPL4B (BioGRID) [PMID 26186194, 33961781]; RFXANK (BioGRID) [PMID 33961781]; RPL11 (BioGRID) [PMID 22863883]; SEC13 (BioGRID) [PMID 26186194, 33961781]; SEC31A (BioGRID) [PMID 35831314]; SELENOV (IntAct/BioGRID) [PMID 32296183]; SEPHS1 (IntAct/BioGRID) [PMID 25416956, 32296183, 33961781]; SHARPIN (BioGRID) [PMID 33961781]; SIAH1 (IntAct/BioGRID) [PMID 25416956]; SIRT6 (BioGRID) [PMID 33961781]; SMAP1 (IntAct/BioGRID) [PMID 32296183]; SNRNP27 (IntAct/BioGRID) [PMID 28514442, 33961781]; SNRNP40 (BioGRID) [PMID 37689310]; SP2 (IntAct/BioGRID) [PMID 32296183]; SRARP (IntAct/BioGRID) [PMID 32296183]; SUPT16H (BioGRID) [PMID 22863883]; TEKT5 (IntAct/BioGRID) [PMID 32296183]; TGM1 (BioGRID) [PMID 33961781]; TGM7 (BioGRID) [PMID 33961781]; TIPARP (BioGRID) [PMID 35439318]; TLE3 (BioGRID) [PMID 37689310]; TOX4 (IntAct/BioGRID) [PMID 32296183]; TPRN (BioGRID) [PMID 33961781]; TRAF1 (IntAct/BioGRID) [PMID 25416956, 32296183].
QRICH1 interacts with TRAF2 (IntAct/BioGRID) [PMID 32296183]; TRIM41 (BioGRID) [PMID 33961781]; TRIM67 (BioGRID) [PMID 36215168]; TRMU (BioGRID) [PMID 33961781]; UBXN6 (BioGRID) [PMID 33961781, 35831314]; USP54 (IntAct/BioGRID) [PMID 32296183]; WRAP73 (IntAct/BioGRID) [PMID 26186194, 28514442, 33961781]; YPEL3 (BioGRID) [PMID 32296183]; ZDHHC17 (IntAct/BioGRID) [PMID 24705354]; ZMAT1 (BioGRID) [PMID 32296183]; ZNF695 (BioGRID) [PMID 33961781]; ZYX (IntAct/BioGRID) [PMID 32296183].